UDP-N-acetylglucosamine-lysosomal-enzyme N-acetylglucosaminephosphotransferase activity
Bos taurus, Gene Ontology annotations

Catalysis of the reaction: UDP-N-acetyl-D-glucosamine + lysosomal-enzyme D-mannose = UMP + lysosomal-enzyme N-acetyl-D-glucosaminyl-phospho-D-mannose.

Identifier: GO:0003976
Parent terms: is a phosphotransferase activity, for other substituted phosphate groups
Aspect: molecular function
Evidence codes: IBA biological aspect of ancestor; IEA electronic annotation

Genes annotated directly (1):
- GNPTAB (N-acetylglucosamine-1-phosphate transferase subunits alpha and beta): enables, IEA; IBA
